negative regulation of amyloid precursor protein biosynthetic process
Bos taurus, Gene Ontology annotations

Any process that stops, prevents, or reduces the frequency, rate or extent of the chemical reactions and pathways resulting in the formation of amyloid precursor protein (APP), the precursor of amyloid-beta.

Identifier: GO:0042985
Synonyms: down regulation of amyloid precursor protein biosynthetic process; down-regulation of amyloid precursor protein biosynthetic process; downregulation of amyloid precursor protein biosynthetic process; negative regulation of amyloid precursor protein anabolism; negative regulation of amyloid precursor protein biosynthesis; negative regulation of amyloid precursor protein formation
Parent terms: is a negative regulation of glycoprotein biosynthetic process; is a regulation of amyloid precursor protein biosynthetic process
Regulates: negatively regulates amyloid precursor protein biosynthetic process
Aspect: biological process
Evidence codes: IBA biological aspect of ancestor; IEA electronic annotation; ISS sequence or structural similarity

Genes annotated directly (3):
- ADAM10 (ADAM metallopeptidase domain 10): involved in, IEA
- ITM2B (integral membrane protein 2B): involved in, IBA; IEA; ISS
- ITM2C (integral membrane protein 2C): involved in, IBA
